potassium ion transmembrane transporter activity
Rattus norvegicus, Gene Ontology annotations

Enables the transfer of potassium ions (K+) from one side of a membrane to the other.

Identifier: GO:0015079
Synonyms: potassium transporter activity
Parent terms: is a metal ion transmembrane transporter activity
Child terms with annotated genes: potassium channel activity (123); P-type potassium transmembrane transporter activity (10); potassium:sodium symporter activity (3); potassium:chloride symporter activity (9); solute:potassium antiporter activity (21)
Aspect: molecular function
Evidence codes: IEA electronic annotation; ISO sequence orthology

Genes annotated directly (3):
- Aqp1 (aquaporin 1): enables, IEA; ISO
- Slc12a1 (solute carrier family 12 member 1): enables, IEA
- Slc12a2 (solute carrier family 12 member 2): enables, IEA; ISO

Further genes annotated to more specific terms (160):
Kcnq5, Hcn1, Slc12a7, Kcnk12, Gria2, Hcn4, Kcns3, Kcnh7, Abcc8, Tmem38b, Grik2, Slc24a3, Slc9a2, Kcnq2, Atp1a1, Clns1a, Kcnj4, Kcnv1, Kcne4, Kcnj12, Kcnj10, Kcnc3, Lrrc26, Atp4a, Kcnh6,
Kcnk13, Grik1, Slc12a8, Kcnt1, Kcnu1, Pkd2l1, Slc9c1, Atp12a, Abcc9, Lrrc52, Snap25, Kcne3, Slc9d1, Slc9a4, Kcnj16, Kcnmb2, Kcnk18, Slc9a1, Kcna7, Kcnd1, Kcnn1, Grik4, Kcnk1, Kcnab3, Kcnq3,
P2rx7, Kcne5, Tmem175, Slc24a2, Kcnh3, Kcnq1, Kcnj5, Kcnj13, Ghitm, Kcnk5, Hcn2, Kcna5, Lrg1, Ccdc51, Slc9a3, Kcnq4, Kcnab1, Slc9a7, Slc12a5, Kcnk3, Kcnj1, Kcnma1, Kcnj9, Kcnd3, Kcnn2,
Kcna10, Grik5, Fxyd4, Kcnj11, Letm1, Atp1a4, Kcnk9, Slc12a9, Kcne1, Cnga2, Slc24a5, Kcnab2, Kcne2, Kcng4, Lrrc38, Kcnf1, Kcnmb1, Kcnk10, Slc12a4, Kcnip2, Kcnh2, Kcnk15, Kcna6, Kcnj15, Kcnk7,
Slc17a7, Kcna1, Kcnh5, Myh9, Kcnb2, Tmem43, Atp1b2, Kcnk4, Kcnb1, Mcoln3, Kcnv2, Kcnj8, Kcnt2, Kcnmb3, Slc17a6, Kcnk2, Atp1a2, Kcnn3, Kcnmb4, Kcnc2, Kcnk16, Grik3, Kcns1, Kcng1, Kcna3,
Slc24a1, Kcnn4, Kcnk6, Kcnj14, Slc9a6, Atp1b1, Slc24a4, Kcnc1, Slc9a9, Slc12a6, Trpm5, Hcn3, Kcnh8, Kcnj2, Atp1a3, Tmem38a, Slc12a3, Kcna4, Kcng2, Lrrc55, Kcnd2, Mcoln1, Slc9a8, Kcnc4, Slc9c2,
Kcnh4, Kcna2, Kcnh1, Kcnj3, Slc9a5, Kcnj6, Kcns2, Atp1b3, Scn2b, Kcng3
